# cataract 23

Organism: Xenopus tropicalis
Source: Alliance of Genome Resources disease annotations
Evidence codes: IEA electronic annotation

A cataract that has material basis in heterozygous mutation in the crystallin beta-A4 gene (CRYBA4) on chromosome 22q12.

Associated genes (1):
- cryba4 (crystallin beta A4): implicated via orthology, IEA based on CRYBA4 (Hsa)

Identifier: DOID:0110271
Synonyms: cataract 23, multiple types; cataract 23, multiple types, with or without microcornea; CTRCT23; lamellar cataract 23
Parent terms: is a cataract
